# hypothyroidism

Organism: Saccharomyces cerevisiae S288C
Source: Alliance of Genome Resources disease annotations
Evidence codes: IEA electronic annotation

A thyroid gland disease which involves an underproduction of thyroid hormone.

Associated genes (22):
- FPS1 (Fps1p): marker via orthology, IEA based on Aqp3 (Rno)
- TOM71 (protein channel TOM71): marker via orthology, IEA based on Tomm70 (Rno)
- HEM2 (porphobilinogen synthase HEM2): marker via orthology, IEA based on Alad (Rno)
- TOM70 (protein channel TOM70): marker via orthology, IEA based on Tomm70 (Rno)
- MET13 (methylenetetrahydrofolate reductase (NAD(P)H) MET13): marker via orthology, IEA based on Mthfr (Rno)
- CIT1 (citrate (Si)-synthase CIT1): implicated via orthology, IEA based on Cs (Rno)
- CIT2 (citrate (Si)-synthase CIT2): implicated via orthology, IEA based on Cs (Rno)
- CIT3 (citrate (Si)-synthase CIT3): implicated via orthology, IEA based on Cs (Rno)
- SOD2 (superoxide dismutase SOD2): marker via orthology, IEA based on Sod2 (Rno)
- MET12 (methylenetetrahydrofolate reductase (NAD(P)H) MET12): marker via orthology, IEA based on Mthfr (Rno)
- DAL1 (allantoinase): marker via orthology, IEA based on Dpysl2 (Rno)
- ATP5 (F1F0 ATP synthase subunit 5): marker via orthology, IEA based on Atp5po (Rno)
- CTA1 (catalase A): marker via orthology, IEA based on Cat (Rno)
- VVS1 (Vvs1p): marker via orthology, IEA based on Slc2a1 (Rno)
- POL30 (proliferating cell nuclear antigen): marker via orthology, IEA based on Pcna (Rno)
- MYO1 (myosin 1): marker via orthology, IEA based on Myh6 (Rno), Myh7 (Rno)
- KEX2 (kexin KEX2): marker via orthology, IEA based on Pcsk1 (Rno)
- PTP1 (tyrosine protein phosphatase PTP1): implicated via orthology, IEA based on PTPN22 (Hsa)
- VPS73 (putative sugar transporter): marker via orthology, IEA based on Slc2a1 (Rno)
- AQY3 (Aqy3p): marker via orthology, IEA based on Aqp3 (Rno)
- CTT1 (catalase T): marker via orthology, IEA based on Cat (Rno)
- SOD1 (superoxide dismutase SOD1): implicated via orthology, IEA based on Sod1 (Rno)

Further genes annotated to more specific terms (13):
FRE8, FKH1, UBR1, FRE5, ATP7, UBR2, SIF2, YPR003C, ZWF1, ARC15, SAS3, AIM14, DUR3

Identifier: DOID:1459
Synonyms: hypothyroidisms; thyroid deficiency; thyroid insufficiency; Thyroid-Stimulating Hormone Deficiencies; Thyroid Stimulating Hormone Deficiency; TSH Deficiencies
Parent terms: is a syndrome; is a thyroid gland disease
Child terms with annotated genes: congenital hypothyroidism (11); Bamforth-Lazarus syndrome (1); Johanson-Blizzard syndrome (2)
